Relations of Homo sapiens DVL2 in MSigDB transcription factor motif sets, through Pathway Commons

DVL2 has its expression controlled by ARNT; CDX2; EGR1; EGR2; EGR4; FOXC1; MAX; MYB; MYC; NRF1; SP1; SREBF1; ZHX2; ZIC1.